Hoxb4 (homeobox B4) (part 1 of 2)
Mus musculus, UniBind robust binding sites

Method: ChIP-seq peaks with a well-placed motif match, within 1000 bases of a transcription start site; from most of the collection's experiments

Genes with a site, most supported first (5698):
Gm26206, Gm37363, Rgs20, Atp6v1h, Gm38372, ENSMUSG00000097797, Mybl1, Vcpip1, Gm39590, Gm15818, Arfgef1, Ncoa2, Eya1, Rdh10, Rpl7, Gm28095, Stau2, Tmem70, Ly96, Mcm3, Gm20587, Gsta3, Kcnq5, Gm20954, Phf3,
Ptp4a1, ENSMUSG00000102093, Bag2, Zfp451, Dst, Imp4, Vma22, Ptpn18, Arhgef4, Smim39, Gm37127, ENSMUSG00000102202, Neurl3, Cnnm4, Cnnm3, Sema4c, Cox5b, Actr1b, Tmem131, ENSMUSG00000080054, Vwa3b, Inpp4a, Unc50, Coa5, Mgat4a,
Eif5b, Txndc9, Gm38135, Cnot11, Snord89, ENSMUSG00000102985, Il1r2, Il1r1, Il1rl1, Il18rap, ENSMUSG00000100178, Mrps9, Gm23126, AI597479, Tgfbrap1, Nck2, Uxs1, Tpp2, 4930521E06Rik, Slc40a1, ENSMUSG00000101702, Gm28177, Gls, Nab1, Hibch,
Osgepl1, Gm18800, Stk17b, Mir7681, Ccdc150, 4930444A19Rik, ENSMUSG00000102642, Sf3b1, 1700066M21Rik, 4930558J18Rik, Maip1, Tyw5, Sgo2a, Ndufb3, Hycc2, Gm20257, Cflar, Gm37760, Stradb, Trak2, Nop58, Gm18829, Ica1l, Wdr12, Ino80dos,
1700039I01Rik, ENSMUSG00000044689, Fzd5, Idh1, Gm29114, Ikzf2, ENSMUSG00000094655, ENSMUSG00000094050, ENSMUSG00000093843, Xrcc5, Smarcal1, Mir1928, Arpc2, Aamp, Pnkd, Gm29358, Catip, Ctdsp1, Cnppd1, Retreg2, Glb1l, Stk16, Tuba4a, Resp18, Dnpep,
Gmppa, Gm5257, Cul3, Gm29125, ENSMUSG00000101483, Dock10, Gm38062, Mff, ENSMUSG00000097564, Agfg1, ENSMUSG00000093782, Trip12, Fbxo36, Slc16a14, ENSMUSG00000101751, Sp110, Gm16094, A630001G21Rik, Spata3, Psmd1, Nucleolin, ENSMUSG00000073627, Pde6d, Cops7b, Gigyf2,
Inpp5d, Atg16l1, Gm19582, Usp40, Ugt1a7c, Ugt1a6b, Ugt1a6a, Gm15369, Gm29336, Sh3bp4, ENSMUSG00000088371, Gbx2, Gm28199, Lrrfip1, Asb1, Hdac4, Ndufa10, Otos, Capn10, 9430060I03Rik, Gpr35, Hdlbp, Stk25, Gm28536, Fam174a,
Macir, Ppip5k2, B230216N24Rik, Pam, Gm28404, Relch, Pign, Gm37779, ENSMUSG00000103348, Bcl2, Serpinb12, Gm15391, Gm24553, Serpinb2, Dsel, Tsn, Rnu4atac, ENSMUSG00000107722, Ralb, Epb41l5, Dbi, 3110009E18Rik, Ddx18, Actr3, Slc35f5,
Mgat5, Dars1, Cxcr4, Eif2d, Gm37954, ENSMUSG00000099959, Srgap2, Fam72a, Rab29, Nucks1, Gm15849, Rbbp5, 6030442K20Rik, Mdm4, Gm26616, Zbed6, Zc3h11a, Atp2b4, Btg2, Gm38140, Chi3l1, Tmem183a, Cyb5r1, Klhl12, Gm37935,
Ptpn7, Ptprv, Elf3, Timm17a, Nav1, Igfn1, Ascl5, Camsap2, ENSMUSG00000102277, Gm26930, Nek7, Dennd1b, Gm37045, Gm37423, Glrx2, Rgs1, Rgs21, Brinp3, Gm29514, Pla2g4a, Ptgs2, Ptgs2os, Tpr, Odr4, Ivns1abp,
Niban1, 1700025G04Rik, Gm15479, Ncf2, Rnasel, C230024C17Rik, Gm28286, Mr1, Acbd6, Qsox1, Cep350, ENSMUSG00000102833, Tor1aip1, Tor1aip2, Gm38113, Rpl35rt, Soat1, Tor3a, Fam20b, Cop1, Tnr, Rabgap1l, Zbtb37, Gas5, Gm26224,
Gm22357, Gm22489, Gm23212, Klhl20, Suco, Pigc, Gm38304, Mir199a-2, Dnm3os, Vamp4, Prrc2c, Kifap3, Scyl3, Sell, Gm16587, Gm16548, Slc19a2, Nme7, Blzf1, Sft2d2, Mpc2, Dcaf6, Adcy10, Mpzl1, ENSMUSG00000105249,
Rcsd1, ENSMUSG00000103242, Creg1, Gm37469, Pou2f1, Gm26665, Gm7626, Mgst3, Nuf2, Hsd17b7, 3110045C21Rik, Uhmk1, 4930500M09Rik, Sh2d1b1, Dusp12, Gm26620, Fcrlb, Gm10522, Fcgr3, Mpz, Sdhc, Ppox, ENSMUSG00000079137, Dedd, Gm37010,
Cd84, Gm37065, Dcaf8, Atp1a4, Igsf8, Kcnj10, Tagln2, Dusp23, Or6k2, Or10x1, Fh1, Gm15423, Zbtb18, Gm26801, ENSMUSG00000086350, Cox20, Drc8, Sccpdh, ENSMUSG00000104520, Psen2, Gm37033, Gm37390, Stum, H3f3a, H3f3aos,
Tmem63a, Cnih4, Wdr26, Cnih3, Gm38359, Degs1, ENSMUSG00000102234, Capn2, Gm8197, Tlr5, Disp1, BC085271, Mia3, Taf1a, Rpl21-ps1, Gm37800, Mtarc1, ENSMUSG00000088562, Rab3gap2, Eprs1, ENSMUSG00000097261, Cenpf, Smyd2, Angel2, Flvcr1,
Gm38161, Atf3, Gm37074, Ppp2r5a, Rcor3, Gm10516, Gm37055, ENSMUSG00000094131, Hhat, A130010J15Rik, Traf3ip3, Lamb3, Hsd11b1, Gm37942, Plxna2, ENSMUSG00000103776, Gm32250, Cr1l, Mthfd1l, Akap12, Gm21781, Rmnd1, Dcph1, Syne1, Myct1,
Cnksr3, Pcmt1, Lats1, Ppil4, Ginm1, Gm48614, Sash1, Stxbp5, ENSMUSG00000112146, ENSMUSG00000101621, 4930598N05Rik, Gm31904, Fbxo30, ENSMUSG00000097007, B230208H11Rik, Stx11, Fuca2, ENSMUSG00000112494, Hivep2, Gm48854, Gm47710, Gm48563, Pex7, Mtfr2, Myb,
Sgk1, ENSMUSG00000097705, Rps12, Slc18b1, Epb41l2, L3mbtl3, Arhgap18, Echdc1, Rnf146, Gm30698, Trmt11, Hint3, Ncoa7, Gm47704, Gm26564, Gm47485, Tspyl4, Gm18252, ENSMUSG00000097742, Tube1, Fam229b, Fyn, Mfsd4b2, ENSMUSG00000111620, Mfsd4b3-ps,
Slc16a10, Gm31992, Rpf2, Gtf3c6, ENSMUSG00000065870, Snord3a, Cdk19, ENSMUSG00000038491, Wasf1, ENSMUSG00000085666, Scml4, Gm48671, Pdss2, Cd24a, F930017D23Rik, Gm47927, Lin28b, Gm47023, Grik2, Ascc3, ENSMUSG00000112212, Gm49339, Lilrb4b, Lilrb4a, Gopc,
Gm47580, Nus1, Gm20597, Asf1a, Man1a, Gm16998, Lims1, Ranbp2, Ccdc138, Septin10, Sowahc, Mcu, ENSMUSG00000071280, Anapc16, Ascc1, Psap, Vsir, ENSMUSG00000093573, Sgpl1, Eif4ebp2, Lrrc20, D830039M14Rik, Gm28447, Vps26a, Ccar1,
Slc25a16, Dna2, Rufy2, Hnrnph3, Pbld2, Herc4, ENSMUSG00000045391, Ctnna3, Gm31763, Jmjd1c, Nrbf2, Egr2, Ado, Arid5b, Gm47078, Gm7594, ENSMUSG00000052426, Specc1l, Gm46234, Cabin1, Ddt, Gstt3, Gm20441, Lss, Slc19a1,
Ube2g2, Dnmt3l, Icosl, Agpat3, Pdxk, Tpgs1, Prss57, Ptbp1, E130317F20Rik, Med16, ENSMUSG00000095023, Arid3a, Wdr18, Tmem259, ENSMUSG00000095615, Cnn2, Abca7, Sbno2, Stk11, Atp5f1d, Cirbp, Ndufs7, Gamt, Rps15, 2310011J03Rik,
Uqcr11, Tcf3, Rexo1, Adat3, Scamp4, Mob3a, Izumo4, Ap3d1, Oaz1, Gng7, Zbtb7a, Snord37, Dapk3, Matk, Pip5k1c, Hmg20b, Dohh, Tle6, Gm10778, AU041133, Zfp938, Nfyb, Eid3, ENSMUSG00000111487, ENSMUSG00000111514,
Ckap4, Ric8b, Fhl4, Tmem263, Mterf2, Cry1, Abtb3, Prdm4, Bpifc, Syn3, Chpt1, Arl1, Gm4925, Scyl2, 1500026H17Rik, Actr6, Ikbip, Apaf1, Gm32468, Mir1931, Gm17745, Lta4h, Gm18391, Gm16155, Plxnc1,
Cradd, 2310039L15Rik, Socs2, Mrpl42, ENSMUSG00000074780, ENSMUSG00000112289, Gm47719, Gm47718, Btg1, Poc1b, ENSMUSG00000111923, Dusp6, Gm34921, Rlig1, Gm35722, ENSMUSG00000084545, Ccdc59, Mettl25, Gm29674, Ppp1r12a, Gm23698, Osbpl8, Nap1l1, Phlda1, Glipr1,
ENSMUSG00000112722, Tbc1d15, Rab21, ENSMUSG00000112301, Thap2, Zfc3h1, Lgr5, Cct2, ENSMUSG00000112796, Nup107, Rap1b, 4933411E08Rik, ENSMUSG00000112470, Saxo6, Dyrk2, Helb, Irak3, Llph, Tbk1, Gm35865, Sros1, Mon2, Cdk4, Os9, Dctn2,
Mbd6, ENSMUSG00000092593, Mars1, Arhgap9, ENSMUSG00000086499, Nab2, ENSMUSG00000040195, ENSMUSG00000087163, Hsd17b6, Prim1, Atp5f1b, Snord59a, ENSMUSG00000111947, Spryd4, Timeless, Stat2, Il23a, Gm23241, Pan2, Cnpy2, Cs, Ankrd52, Smarcc2, Mir8105, Myl6,
Esyt1, Gm29585, Rpl41, Erbb3, Rab5b, Dgka, Mmp19, Tmem198b, Ormdl2, Sarnp, Cd63, Or6c69b, Patz1, Limk2, Selenom, Gm11951, ENSMUSG00000098503, ENSMUSG00000098948, Tcn2, Mtfp1, Sf3a1, Ccdc157, Zmat5, Ewsr1, Rhbdd3,
Pgam2, Gck, Nudcd3, A730071L15Rik, Ddx56, Tmed4, Ogdh, Ppia, Gm22123, Ccm2, Gm24000, Upp1, Abca13, Zpbp, Grb10, Vstm2a, Plek, Cnrip1, C1d, Etaa1, ENSMUSG00000086468, Gm37818, Meis1, Spred2, Rab1a,
Sertad2, Lgalsl, Peli1, Wdpcp, Mdh1, Otx1, Ehbp1, ENSMUSG00000092626, Zrsr1, Commd1, Fam161a, Usp34, ENSMUSG00000086439, ENSMUSG00000065889, Cfap36, Ccdc88a, Prorsd1, ENSMUSG00000085165, Rps27a, Clhc1, Gm12092, Rtn4, Gm12094, Sptbn1, Asb3,
Erlec1, Stc2, Bod1, ENSMUSG00000085772, Il9r, Tlx3, Gm12116, Ranbp17, Lcp2, ENSMUSG00000085090, Mat2b, Gm12148, Slu7, Ccnjl, Ttc1, Clint1, Cyfip2, Itk, Med7, Havcr2, Rack1, Gm25296, Gm16170, Mgat1, Gm12194,
Gm12195, Mgat4b, ENSMUSG00000082545, Hnrnph1, Clk4, Msantd5l, Rmnd5b, Trappc2b, Jade2, Xtbd1, Ube2b, Gm12204, Cdkl3, 9530068E07Rik, Gm11188, Uqcrq, Slc22a4, Csf2, Acsl6, Fnip1, Rapgef6, Lyrm7, Tnip1, Ccdc69, Slc36a1os,
G3bp1, Gm22884, Gm12238, Zfp672, Gm12258, Trim17, H2ac25, H2bc26, ENSMUSG00000106175, Trim11, 2310058D17Rik, Guk1, Mrpl55, 2610507I01Rik, Zfp867, Zkscan17, Nlrp3, Flcn, ENSMUSG00000087249, Cops3, Gm12714, 4930412M03Rik, Rai1, Mir6921, Gid4,
Atpaf2, Alkbh5, Natd1, Map2k3, Map2k3os, Aldh3a2, Grap, Gm55648, Zswim7, Ttc19, Ncor1, Pigl, Cenpv, Trpv2, ENSMUSG00000085762, Trim16, Mir744, Map2k4, Adprm, Sco1, Myh3, ENSMUSG00000087058, Usp43, Pfas, Aurkb,
Snord118, Gm12306, Kcnab3, Wrap53, Fxr2, Gm12309, Mpdu1, Mir1934, Cd68, Senp3, Tnfsf13os, Tnfsfm13, Tnfsf12, Polr2a, Acap1, Pimreg, Txndc17, 4933427D14Rik, Gm57849, Spns3, Zzef1, Cyb5d2, Cluh, Mettl16, Srr,
Smg6, Rps12-ps19, Mir22hg, Slc43a2, ENSMUSG00000109715, Myo1c, Crk, Vps53, Nxn, Timm22, Gosr1, Ssh2, Coro6, Abhd15, Nufip2, Myo18a, Phf12, Eral1, Rpl23a, ENSMUSG00000065676, Supt6, Sdf2, Spag5, Slc13a2, Ift20,
Tnfaip1, Nos2, Evi2b, Utp6, Crlf3, Tefm, Rnf135, Zfp207, Cdk5r1, Gm11422, Cct6b, Zfp830, Slfn3, Pex12, Ccl6, Heatr6, Synrg, Ggnbp2, Ppm1d, Bcas3os2, Ints2, Med13, Rnft1, Ptrh2, Rad51c,
Tex14, Gm11494, Cox11, Luc7l3, Acsf2, Col1a1, ENSMUSG00000089404, Kat7, Gm11520, Gm11521, Slc35b1, Gm29477, Phb1, Zfp652, Abi3, Gngt2, ENSMUSG00000085578, 4833417C18Rik, ENSMUSG00000098425, Atp5mc1, Snx11, Cbx1, Sp2, Scrn2, Mrpl10,
Lrrc46, Mrpl45, Pcgf2, Lasp1, Arl5c, Rpl19, Fbxl20, Mien1, Gm12352, Zpbp2, Thra, Msl1, Rapgefl1, Top2a, Igfbp4, Eif1, ENSMUSG00000091478, Klhl10, Nt5c3b, Dnajc7, Nkiras2, Stat5b, Stat3, Cntnap1, Ccr10,
Coa3, Rpl27, Ifi35, ENSMUSG00000086347, Rnd2, Rdm1, ENSMUSG00000065767, ENSMUSG00000064702, ENSMUSG00000065251, Arl4d, Dhx8, Hdac5, Mir8101, Tmub2, Ubtf, Grn, Itga2b, Fzd2, Nmt1, Hexim2, Plekhm1, Gosr2, C130046K22Rik, Nsf, Kansl1,
Cdc27, Myl4, Gm22000, Mettl2, Dcaf7, Map3k3, Gm11672, Limd2, ENSMUSG00000075480, Ddx42, Ccdc47, Snord104, Gm22711, ENSMUSG00000105884, Pecam1, Milr1, Cep95, Ddx5, Smurf2, ENSMUSG00000099125, 1810010H24Rik, Pitpnc1, Helz, ENSMUSG00000059706, Gm11656,
Rgs9, Gna13, ENSMUSG00000045065, Wipi1, ENSMUSG00000086733, Prkar1a, Kcnj2, Cdc42ep4, Gm11691, Btf3-ps13, Rab37, Fdxr, Nt5c, Jpt1, Smim5, Erln, H3f3b, Unk, Unc13d, Acox1, Ten1, Ubald2, Sphk1, ENSMUSG00000056032, Mfsd11,
Srsf2, Sec14l1, Gm34418, Tmc6, Cyth1, Usp36, Cant1, Cbx8, Sgsh, Slc26a11, Mir1932, Slc38a10, ENSMUSG00000085636, ENSMUSG00000043993, Bahcc1, 0610009L18Rik, Actg1, Mir6935, Nploc4, Oxld1, Ccdc137, Slc25a10, ENSMUSG00000086929, Arhgdia, ENSMUSG00000102881,
Alyref, Anapc11, Mafg, Aspscr1, Fasn, Cybc1, Narf, Rab10os, Asxl2, 1110002L01Rik, Dtnb, Gm48001, Itsn2, Gm3625, Fkbp1b, Wdcp, Ubxn2a, Sdc1, ENSMUSG00000096940, Ttc32, Smc6, Gen1, Mycn, Ddx1, Nbas,
Gm35725, Trib2, ENSMUSG00000097580, Lpin1, Nol10, ENSMUSG00000114024, Odc1, Gm22748, Hpcal1, Gm49326, Ywhaq, Gm4419, Id2, ENSMUSG00000113669, Rnf144a, Mir6538, Trappc12, Eipr1, Dld, Dus4l, Cog5, Hbp1, Pik3cg, Gm33308, ENSMUSG00000112171,
Atxn7l1, Prps1l1, Gm34047, 9130015A21Rik, Bzw2, Ankmy2, Etv1, Arl4a, Arl4aos, Ifrd1, Gm7008, Mir1938, Gm47954, Dock4, Zfp277, Lrrn3, Stxbp6, Gm48518, G2e3, Strn3, Ap4s1, Nubpl, ENSMUSG00000064489, ENSMUSG00000064663, ENSMUSG00000112412,
Egln3, Eapp, ENSMUSG00000095590, Snx6, Baz1a, Gm20403, ENSMUSG00000113467, Prorp, Ppp2r3c, Rpl18a-ps1, Psma6, Nfkbia, Brms1l, Sec23a, Gm22973, Trappc6b, Pnn, Fbxo33, Gm4806, Klhl28, Togaram1, Fancm, Gm47870, Mis18bp1, Gm2912,
Rps29, ENSMUSG00000099021, ENSMUSG00000105788, ENSMUSG00000106279, Mgat2, Rpl36al, Dnaaf2, Klhdc1, Nemf, ENSMUSG00000099250, ENSMUSG00000105145, ENSMUSG00000105398, ENSMUSG00000052673, Sos2, L2hgdh, Dmac2l, Atl1, Map4k5, Nin, Pygl, Actr10, Dhrs7l, Dhrs7, Six1, Six4,
Trmt5, Slc38a6, Wdr89, Sgpp1, Plekhg3, Mir5135, Fntb, Churc1, Gm47218, Fut8, Pals1, Plekhh1, Vti1b, Rdh11, Rad51b, Zfyve26, ENSMUSG00000097729, Gm47766, Gm30025, Dcaf5, Exd2, Erh, Slc39a9, Ccdc177, Srsf5,
ENSMUSG00000112880, Med6, ENSMUSG00000064714, Dpf3, Rbm25, Numb, Riox1, Gm26571, Acot2, Gm47943, Acot4, Acot3, Ptgr2, Fam161b, Coq6, Entpd5, Bbof1, Aldh6a1, Lin52, Abcd4, Isca2, Npc2, Eif2b2, Mlh3, Acyp1,
Nek9, Tmed10, Gm47819, ENSMUSG00000091942, Cipc, Ahsa1, Vipas39, ENSMUSG00000106561, Sptlc2, Tshr, Cep128, ENSMUSG00000086689, Ston2, Sel1l, Gm47998, Galc, Gm47439, Gpr65, Spata7, 3300002A11Rik, Foxn3, Gm47196, Gm19951, Efcab11, Tdp1,
Nrde2, Calm1, Gm40557, Gm10432, Gm48585, Dglucy, Ccdc88c, Ppp4r3a, D130020L05Rik, Lyset, Moap1, Otub2, Ddx24, Serpina3f, Serpina3g, Gm24334, Syne3, ENSMUSG00000088789, Mir3069, Glrx5, ENSMUSG00000113722, Atg2b, Gskip, Gm19554, Ccnk,
Setd3, Yy1, Gm34220, Wars1, Wdr25, Ppp2r5c, Gm19605, Dync1h1, Gm35558, Hsp90aa1, Gm26912, Zfp839, Gm48405, Rcor1, Traf3, Trmt61a, 5033406O09Rik, Siva1, Pld4, Gpr132, ENSMUSG00000097476, Pacs2, ENSMUSG00000102301, Ighv1-5, ENSMUSG00000098357,
ENSMUSG00000076688, ENSMUSG00000104422, ENSMUSG00000102512, Ighv1-42, Ighv1-47, ENSMUSG00000095204, ENSMUSG00000094787, Ighv1-58, Ighv1-62-2, Ighv1-63, ENSMUSG00000104593, ENSMUSG00000095519, Ighv1-67, ENSMUSG00000106601, ENSMUSG00000091087, ENSMUSG00000096020, Ighv1-77, Gm5034, Ighv1-84, Zfp386, ENSMUSG00000093765, ENSMUSG00000105984, Gm48618, Gm48079, Esyt2,
Cdca7l, Sp4, Asb13, Net1, Akr1c18, Akr1c13, Akr1e1, ENSMUSG00000094772, ENSMUSG00000053499, Gm47507, Wdr37, Gm48374, Idi1, Gm48574, Gm48649, Gtpbp4, Larp4b, Dip2c, Gm48888, Gm47405, Mtr, Actn2, Heatr1, Lgals8, Edaradd,
B3galnt2, Gm18856, Tbce, Gm48017, Ggps1, Arid4b, ENSMUSG00000114057, Gm48502, Sugct, ENSMUSG00000076746, Trgc1, Gpr141, Elmo1, Zscan26, ENSMUSG00000082396, H2ac13, H2bc13, ENSMUSG00000105014, H3c10, H2ac14-ps, ENSMUSG00000105238, H2bc14, H4c12, H2bc15, H1f5,
H3c11, H2ac22, ENSMUSG00000106281, H2bc12, H2ac12, H2bc11, H2ac11, ENSMUSG00000105433, Gm48356, Zfp322a, ENSMUSG00000104750, H4c8, Gm11335, H2ac10, ENSMUSG00000105109, H3c7, H2bc9, H4c6, H3c6, H2ac8, ENSMUSG00000104771, H2bc8, H2bc7, H2ac7, ENSMUSG00000105924,
H3c4, H2bc4, H2ac6, ENSMUSG00000104997, H4c3, H1f2, H3c3, H2bc3, H2ac5-ps, ENSMUSG00000106595, H2ac4, H3c2, ENSMUSG00000106203, H4c2, ENSMUSG00000075029, H4c1, Ripor2, Gmnn, BC005537, Prl7b1, Sox4, Cdkal1, E2f3, Dusp22, Wrnip1,
Serpinb1a, Serpinb6b, Gm6093, Gm47916, 4930447K03Rik, Psmg4, Prpf4b, ENSMUSG00000113170, Cdyl, Rpp40, Gm48746, Gm48763, F13a1, Gm47711, ENSMUSG00000100760, Gm29458, Gm47731, Gm47732, Rreb1, Ssr1, Cage1, Bloc1s5, Gm47400, Eef1e1, Gcnt2,
ENSMUSG00000114662, Pak1ip1, A730081D07Rik, Tmem14c, Nedd9, Gm26877, Gm48570, Gm48569, ENSMUSG00000114585, Tmem170b, Hivep1, Tbc1d7, Ranbp9, Gm7214, ENSMUSG00000112983, Mcur1, Gm33195, Gm34084, Jarid2, Dtnbp1, 5033430I15Rik, Atxn1, Fam8a1, Nup153, Kif13a,
Card19, Fgd3, Cenpp, Nol8, Iars1, Spin1, Cks2, Secisbp2, Gadd45g, Syk, Nfil3, Sfxn1, 4833439L19Rik, Arl10, Higd2a, Nop16, Faf2, Rnf44, Uimc1, Zfp346, Rab24, Mxd3, Lman2, Grk6, B4galt7,
Caml, Fbxl21, Smad5, ENSMUSG00000098328, ENSMUSG00000098614, ENSMUSG00000098732, Klhl3, Idnk, Gm48295, Ubqln1, Hnrnpk, Rmi1, Gm47918, ENSMUSG00000021557, Golm1, Isca1, ENSMUSG00000089875, ENSMUSG00000113504, Gm48228, Gm47586, Gm47602, ENSMUSG00000089854, Fancc, Ptch1, Gm53045,
Ctsl, Gm31218, ENSMUSG00000110393, Zfp369, Uqcrb, Ramacl, Zfp712, ENSMUSG00000114516, Zfp708, Gm17039, Gm28044, Zfp953, Zfp729b, Zfp729a, ENSMUSG00000114923, Zfp738, Gm48556, Ice1, Lpcat1, Gm46430, Erap1, Cast, Glrx, Gpr150, Arsk,
Skic3, Gm31219, Atp5c1-ps, Arrdc3, ENSMUSG00000114554, Cetn3, ENSMUSG00000097793, ENSMUSG00000114372, Mef2c, ENSMUSG00000089940, Vcan, Atg10, Zcchc9, Msh3, Dhfr, A630019I02Rik, Arsb, Lhfpl2, Ap3b1, Gm9776, Zbed3, Gm48133, Gm48138, Hmgcr, Gm48575,
Gcnt4, Plp2rt, ENSMUSG00000062461, Tnpo1, Gm35215, Gm807, ENSMUSG00000114282, Ccdc125, Kdg4, ENSMUSG00000064455, Gm16416, Gm30551, Trappc13, Trim23, Shld3, Adamts6, Cwc27, Srek1ip1, Rgs7bp, Rnf180, ENSMUSG00000042590, Kif2a, 3830408C21Rik, Pde4d, Mir1904,
Gapt, Gpbp1, Gm15322, Slc38a9, Mtrex, Dhx29, Arl15, A430090L17Rik, Fst, Gm47040, Emb, Gm17509, Fgf10, Nnt, ENSMUSG00000116207, 4833420G17Rik, 1700074H08Rik, Zbtb35, Flnb, Gm48603, Cep15, Gm49355, Gm15913, Gm47743, Rpl15,
Nkiras1, Ube2e1, Ube2e2, Kcnk5, Anxa7, Zswim8, Adk, Kat6b, Dusp13b, ENSMUSG00000084940, Gm23502, Comtd1, A430057M04Rik, Zfp503, Lrmda, Polr3a, Rps24, Gm47921, Ppif, ENSMUSG00000077081, Slmap, Pde12, ENSMUSG00000096052, Mir7672, Hesx1,
Il17rd, Erc2, Rft1, Glt8d1, Spcs1, ENSMUSG00000077797, Gm24916, Uqcc5, Nisch, Bap1, Phf7, Hacl1, Btd, Gm49387, Ankrd28, Dph3, Oxnad1, Ogdhl, Wdfy4, Frmpd2, Gm17940, Tspan14, Ptger2, Gm49364, Psmc6,
Gnpnat1, Ddhd1, Mir5131, Gm18811, Mapk1ip1l, ENSMUSG00000114977, Dlgap5, ENSMUSG00000021846, Gm49307, Ap5m1, Exoc5, Ttc5, Parp2, Rpph1, Tep1, Gm26782, Klhl33, Gm49342, Pnp, Rnase10, Zfp219, Tmem253, Gm49256, Hnrnpc, Tox4,
Rab2b, Mettl3, Abhd4, Oxa1l, Slc7a7, Prmt5, Mir686, ENSMUSG00000040840, Acin1, 1700123O20Rik, Cebpe, Homez, Bcl2l2, Gm20521, Pabpn1, Ngdn, Pck2, Psme1, Gmpr2, Nedd8, Ltb4r1, Mcpt8, Pspc1, Zmym5, 2410022M11Rik,
Zmym2, Eef1akmt1, 1700039M10Rik, Xpo4, Zdhhc20, Fgf9, Cab39l, Setdb2, Gm19716, Nup58, Arl11, Dleu2, ENSMUSG00000097997, ENSMUSG00000098626, ENSMUSG00000102151, Gm47953, Wdfy2, Mir8098, Mtmr9, Xkr6, ENSMUSG00000087652, Hmbox1, Ints9, Extl3, Nuggc,
Ptk2b, Dpysl2, Gm5464, ENSMUSG00000114621, Chmp7, Bin3, Bmp1, Nudt18, Fndc3a, Gm49293, ENSMUSG00000115085, Rcbtb2, Lpar6, Nudt15, Sucla2, Esd, Gm49200, Gtf2f2, Gpalpp1, Nufip1, Tsc22d1, Gm30246, Akap11, Vwa8, Naa16,
Kbtbd7, Elf1, Gm49053, Gm32455, Tdrd3, Gm33121, Bora, Mzt1, Klf12, Commd6, ENSMUSG00000088971, Gm34589, Mir5130, Kctd12, Gm34643, Cln5, Fbxl3, Slain1os, Spry2, Gm36107, Mir17, Mir17hg, Gpr180, Rap2a, Tm9sf2,
ENSMUSG00000085615, Clybl, Fbxo4, Rimoc1, Gm2093, Ttc33, ENSMUSG00000087532, Dab2, ENSMUSG00000088749, Gm7666, Gm2245, Nipbl, Nadk2, Spef2, Amacr, Tars1, Sub1, Mtmr12, Drosha, 6030458C11Rik, Gm38341, Myo10, Retreg1, Trio, Dap,
ENSMUSG00000084738, Matn2, 9430069I07Rik, Polr2k, Spag1, ENSMUSG00000115715, Ankrd46, ENSMUSG00000115834, Zfp706, Gm26766, Ubr5, Gm49312, Gm8705, Atp6v1c1, Gm49254, 9330182O14Rik, Oxr1, ENSMUSG00000097232, Angpt1, ENSMUSG00000097805, Eif3e, Emc2, Gm10373, Ebag9, Trps1,
Mir1907, Eif3h, Rad21, Ext1, Gm9920, Deptor, ENSMUSG00000115200, Derl1, Fbxo32, Gm15943, Fam91a1, Tyw2, Mtss1, Sqle, Trib1, Lratd2, Gm37947, Myc, ENSMUSG00000098308, Cyrib, ENSMUSG00000093695, ENSMUSG00000115646, Efr3a, Hhla1, Tg,
Sla, Zfat, Khdrbs3, Ago2, Ptk2, Gm49066, Dennd3, Slc45a4, ENSMUSG00000099958, ENSMUSG00000100880, Ly6e, Gm5960, Gm9568, Pycr3, Gfus, Puf60, Plec, Grina, Mir6953, ENSMUSG00000115946, Hgh1, Mroh1, Dgat1, Slc39a4, Vps28,
Kifc2, Zftraf1, Gpt, Slc33a2, Commd5, 1110038F14Rik, Rbfox2, Myh9, Gm22107, Eif3d, Ift27, Gm49694, Csf2rb2, Csf2rb, Gm49490, Rac2, Sh3bp1, Gm49510, ENSMUSG00000084864, Pdxp, Nol12, ENSMUSG00000116287, Polr2f, 1700088E04Rik, Maff,
Tomm22, ENSMUSG00000064409, Gm16575, Sun2, Gm16576, Dnal4, Cbx6, Npcd, Rpl3, ENSMUSG00000105167, Gm24204, Mief1, Rps19bp1, Enthd1, Grap2, Gm49553, A430088P11Rik, Mrtfa, 4930483J18Rik, 8430426J06Rik, Rbx1, Ep300, ENSMUSG00000080527, Aco2, Phf5a,
Xrcc6, Desi1, Snu13, Pheta2, n-R5s41, Rrp7a, Poldip3, Rnu12, Ttll1, Mcat, Parvg, Phf21b, Siral2, Trmu, Gm49548, ENSMUSG00000086424, Zbed4, Hdac10, Abcd2, Pus7l, Irak4, Twf1, Gm49173, ENSMUSG00000092978, Pced1b,
Tmem106c, Pfkm, Ccdc184, Snora2b, Ccnt1, ENSMUSG00000091050, Prkag1, Tuba1b, ENSMUSG00000116223, Dnajc22, Mcrs1, 1700120C14Rik, Gm25999, Gm49458, Prpf40b, Nckap5l, Bcdin3d, Racgap1, Asic1, Larp4, ENSMUSG00000100084, Atf1, Tmt1a, 1110013H19Rik, Dazap2,
ENSMUSG00000097093, Smagp, Cela1, Slc4a8, AU021063, Tamalin, A330009N23Rik, Atg101, Krt86, Soat2, Espl1, Gm49479, Sp1, Prr13, Pcbp2, ENSMUSG00000052414, Atf7, Cbx5, Hnrnpa1, Gpr84, Nckap1l, Mefv, Zfp263, Or2c1, Trap1,
Tfap4, Coro7, Dnaja3, Hmox2, Cdip1, Ubald1, Nagpa, Alg1, Gm41414, Pmm2, Tmem186, Usp7, Nubp1, Clec16a, Prm1, Gm49960, Zc3h7a, Rsl1d1, 2610020C07Rik, Mrtfb, ENSMUSG00000098652, Cep20, Abcc1, Prkdc, Mcm4,
Mzt2, Cebpd, Gm18334, Yars2, Dnm1l, Ppm1f, Ube2l3, Tmem191, Lztr1, ENSMUSG00000116936, A930003A15Rik, ENSMUSG00000099233, Gm49598, Klhl24, Yeats2, Parl, Polr2h, Clcn2, Liph, Etv5, Ahsg, Fetub, Gm49624, C730014E05Rik, St6gal1,
BC106179, Bcl6, Gm37419, Gm31583, A230028O05Rik, Atp13a4, Opa1, Gp5, Atp13a3, Lsg1, Acap2, Ncbp2, Ncbp2as2, ENSMUSG00000081404, Gm49733, Pak2, Gm15729, Bex6, Tnk2, Snx4, Zfp148, 1700007L15Rik, Heg1, Muc13, Gm15657,
Itgb5, Hacd2, ENSMUSG00000116840, Kpna1, ENSMUSG00000086324, Fam162a, Mix23, ENSMUSG00000096627, Gm49652, Cd86, Eaf2, Golgb1, Gm49599, Hcls1, Fbxo40, Ndufb4, Btnl12, Lrrc58, Gsk3b, Pla1a, Timmdc1, Poglut1, B4galt4, Zbtb20, Ccdc191,
Qtrt2, Gramd1c, Naa50, Atp6v1a, Cd200r4, Cd200r2, Atg3, Slc35a5, Btla, Gm15591, Gm22576, Ift57, Cd47, Bbx, Cblb, Gm25723, Nfkbiz, Cep97, Zbtb11, ENSMUSG00000102101, Pcnp, Trmt10c, Senp7, Tfg, Nit2,
ENSMUSG00000097876, Tbc1d23, Gm37458, Gm26019, Or5ac19, Or5ac20, 1700022E09Rik, Riox2, Arl6, 4930547E14Rik, Nsun3, Rbm11, ENSMUSG00000116643, 4930578N18Rik, Gm30726, Gm45029, Mir155, Adamts5, Gm38477, Gm32865, Usp16, Cct8, B130034C11Rik, Bach1, Tiam1,
Gm49704, Mis18a, Eva1c, Synj1, Paxbp1, 4931406G06Rik, Il10rb, ENSMUSG00000116782, A930006K02Rik, Gm49626, Gm49625, Mir6367, ENSMUSG00000085337, Son, Gart, 1700048M11Rik, Rcan1, Runx1, Setd4, Dop1b, ENSMUSG00000116927, Chaf1b, ENSMUSG00000116929, A630089N07Rik, Scaf8,
Gm21926, Tfb1m, 1700102H20Rik, Synj2, Tulp4, Ezr, Mpc1, Sft2d1, 4930506C21Rik, Gm49987, 1700010I14Rik, Prkn, Pacrg, Acat2, ENSMUSG00000085705, Psmb1, Tbp, Pdcd2, Chd1, BC002059, Gm5165, Gm6712, Lix1, Lnpep, Ppp2r1a,
Gm49761, Zfp54, Zfp51, Gm49691, Gm50433, Zfp52, Zfp948, Zfp983, ENSMUSG00000117070, Zfp995, Zfp947, Gm7072, Zfp946, Bicdl2, 9530082P21Rik, Prss22, Pdpk1, Amdhd2, Tbc1d24, Rnps1, D330041H03Rik, E4f1, Pgp, Traf7, Snord60,
Rab26os, Zfp598, Tbl3, Nme3, Telo2, Uqcc4, Lmf1, 4930541O19Rik, Gm50312, Chtf18, Rpusd1, Ciao3, Metrn, Wdr24, Jmjd8, Stub1, Rab40c, Pigq, Rab11fip3, Gm16580, Gm50274, Ergic1, Dusp1, Atp6v0e, Cuta,
Uqcc2, Pi16, Gm36199, ENSMUSG00000117575, Pim1, Gm26885, Btbd9, Gm50240, ENSMUSG00000118295, Wdr4, Gm50103, Gm49999, Sik1, Hsf2bp, Rrp1b, Pdxk-ps, ENSMUSG00000097305, Gm50127, Brd4, Gm26549, Akap8l, Cyp4f13, Zfp763, Zfp81, Zfp101,
Adamts10, H2-T24, H2-T22, Gm6034, Slc25a27, Cyp39a1, Clic5, ENSMUSG00000089849, Supt3, Vegfa, Dnph1, Mea1, Klhdc3, Gnmt, Rpl7l1, Bicral, Trerf1, Ccnd3, Trem3, Treml2, Nfya, Mocs1, Gm20540, Rftn1, Plcl2,
Tbc1d5, Satb1, ENSMUSG00000103753, Kat2b, Sgo1, Adgre4, Zfp959, Ebi3, Yju2, Gm16712, Mpnd, Hdgfl2, Sema6b, Mir7b, A230051N06Rik, Fem1a, Safb2, Safb, Micos13, Lonp1, Ndufa11, Vmac, Nrtn, Dus3l, Clpp,
Vav1, Adgre1, Gm17133, Ralbp1, ENSMUSG00000117335, Arhgap28, ENSMUSG00000073374, Akain1, ENSMUSG00000096988, ENSMUSG00000097282, Tgif1, Myl12b, Gm49909, Lpin2, Ndc80, Mettl4-ps1, Spdya, Ypel5, Lbh, Dpy30, Nlrc4, Ltbp1, Rasgrp3, Fam98a, Heatr5b,
Gpatch11, Eif2ak2, Prkd3, Sos1, Cdkl4, Pkdcc, Mta3, Haao, ENSMUSG00000117611, ENSMUSG00000117564, Gm19696, Zfp36l2, Thada, Ppm1b, 1110020A21Rik, Prepl, Camkmt, Rhoq, Pigf, Cript, Socs5, ENSMUSG00000117414, Msh2, Foxn2, Mettl4,
2700099C18Rik, Gm20939, Crem, Gm6225, Cul2, ENSMUSG00000096528, Bambi, Mtpap, Svil, ENSMUSG00000063087, Arhgap12, Ccny, Thoc1, Usp14, Riok3, ENSMUSG00000117573, Cabyr, Osbpl1a, ENSMUSG00000117536, Zfp521, Ss18, Kctd1, ENSMUSG00000117613, Gm50035, Trappc8,
Rnf138, Mapre2, Zfp397, Zfp24, Galnt1, Slc39a6, Elp2, Mocos, Ammecr1l, Iws1, Map3k2, Ercc3, ENSMUSG00000089529, Stard4, Epb41l4aos, Gm23639, Gm10548, Fam13b, Nme5, Egr1, Etf1, Hspa9, ENSMUSG00000117727, Ctnna1, Sil1,
Gm50149, ENSMUSG00000088059, Mir1949, Snhg4, Matr3, Paip2, Gm50163, Slc23a1, Spata24, Gm50318, Gm41693, ENSMUSG00000118358, Pura, Cystm1, Gm50199, Ankhd1, Cd14, Wdr55, ENSMUSG00000065145, Pcdha1, Gm38225, Pcdha4b, Pcdha4, Pcdhb4, Taf7,
ENSMUSG00000103081, Diaph1, LOC118568354, Rnf14, Gm23205, Ndfip1, Spry4, ENSMUSG00000118257, Gm15336, Yipf5, Tcerg1, Dcp2, Trim36, ENSMUSG00000103616, ENSMUSG00000088804, Fem1c, Ap3s1, Atg12, ENSMUSG00000117429, 1700065O20Rik, Tnfaip8, Sncaip, Cep120, Zfp608, Gm4221,
Gm22597, Gramd2b, Smim3, Hmgxb3, ENSMUSG00000093026, Mir378a, Csnk1a1, Bvht, Pcyox1l, Txnl1, Wdr7, Nars1, Gm50352, Nedd4l, ENSMUSG00000114210, Gm50368, Malt1, Lman1, Ccbe1, Gm15958, Mppe1, Mir7219, Tcf4, ENSMUSG00000064706, Poli,
Elac1, Me2, Mro, Cxxc1, ENSMUSG00000076229, ENSMUSG00000117754, Smad2, Ier3ip1, ENSMUSG00000117732, Pias2, Atp5f1a, Haus1, F830208F22Rik, Slc14a1, Ctdp1, Atp9b, Sall3, Gm27239, 4930445N18Rik, Zfp516, ENSMUSG00000118060, Tshz1, Ptgr3, Zfp407, ENSMUSG00000088070,
Cyb5a, Fbxo15, Timm21, Socs6, Rttn, Mir6359, Tmx3, Gm45871, Mrpl21, Ighmbp2, Cpt1a, Tesmin, Ppp6r3, 1810055G02Rik, Kmt5b, Tcirg1, Ndufs8, 2010003K11Rik, Lrfn4, Rbm4, Slc29a2, B4gat1, Gm50388, Brms1, LOC132660285,
Eif1ad, Banf1, Drap1, AI837181, Mus81, ENSMUSG00000117966, Cfl1, Snx32, Ap5b1, Ehbp1l1, Gm16538, ENSMUSG00000043488, Neat1, Tigd3, Dpf2, Gm42067, Syvn1, Cdca5, Zfpl1, Snx15, Arl2, Ehd1, Gm14963, Men1, Rasgrp2,
Rps6ka4, Esrra, Plcb3, Ppp1r14b, Dnajc4, Nudt22, Trpt1, Otub1, Cox8a, Atl3, Slc3a2, Gm25855, Gm24453, Gm24452, Gm22744, Gm25894, Gm22680, ENSMUSG00000108414, Wdr74, Tmem179b, Zbtb3, Hnrnpul2, Ttc9c, Incenp, Gm50324,
Gm50345, Fads2, ENSMUSG00000064032, Fen1, Tmem258, Tmem216, Gm50205, Tmem138, Cyb561a3, Pepf, Vps37c, Cd5, Tmem109, Ms4a19, ENSMUSG00000088598, Ms4a2, Ms4a3, Oosp2, Stx3, Patl1, Osbp, Dtx4, Fam111a, Glyat, ENSMUSG00000091014,
Tle4, Gm50348, Psat1, Cep78, C130060C02Rik, Gcnt1, Gda, Gm3443, 1110059E24Rik, Abhd17b, 2410080I02Rik, Klf9, Ptar1, Tjp2, Fxn, Pabir1, Zng1, Dmrt1, Smarca2, Pum3, Rfx3, Gm26942, Cdc37l1, Gm50425, Rcl1,
Jak2, ENSMUSG00000117964, Brd10, Gm50373, Uhrf2, Cstf2t, Prkg1, 9130016M20Rik, Sgms1, Minpp1, Gm54639, Pten, Ankrd22, Stambpl1, Acta2, ENSMUSG00000117990, Pcgf5, ENSMUSG00000114235, Tnks2, Gm38345, Cep55, ENSMUSG00000069554, Ffar4, Hells, Pdlim1,
Sorbs1, Entpd1, Ccnj, Zfp518a, Mir8092, Frat1, Frat2, Pgam1, Ubtd1, Slc25a28, BC037704, Dnmbp, Scd2, Scd4, Gm50337, Lzts2, Sfxn3, Kazald1, ENSMUSG00000100417, Btrc, ENSMUSG00000114673, Fbxw4, Oga, Ldb1, Nolc1,
Gbf1, Nfkb2, 4833438C02Rik, Cuedc2, Actr1a, Borcs7, Cnnm2, Taf5, Neurl1a, Slk, Gsto1, Xpnpep1, Gm30381, Add3, Mxi1, Smndc1, ENSMUSG00000117768, ENSMUSG00000097636, Gm50394, Gm16298, Tcf7l2, Dclre1a, Nhlrc2, Mir3086, Eno4,
Gm50440, ENSMUSG00000110210, Nanos1, Eif3a, Grk5, Csf2ra, Acbd7, Cdnf, Msantd7, Hspa14, Fam107b, Frmd4a, Prpf18, Mcm10, Optn, ENSMUSG00000087485, Celf2, ENSMUSG00000025783, Gata3un, Gm13261, Gm37520, Gm37766, Gm37851, Gm37730, Pfkfb3,
Rbm17, Vim, Cacnb2, Gm37437, Plxdc2, Skida1, ENSMUSG00000086340, Mir7655, Mllt10, Dnajc1, 4930426L09Rik, Pip4k2a, 4930447M23Rik, Enkur, Thnsl1, Gpr158, Pdss1, ENSMUSG00000069136, Gm13357, Acbd5, Spopl, Il1rn, Ndor1, Tmem203, Tprn,
Sapcd2, Npdc1, Fut7, Ajm1, Tmem250, Card9, Sec16a, 0610009E02Rik, Egfl7, Snora43, Snora17, Surf2, Surf1, Adamts13, Cacfd1, Slc2a6, Brd3, Gm13371, Ralgds, Spaca9, Ttf1, Ntng2, 6530402F18Rik, Med27, ENSMUSG00000089597
